Organism: Homo sapiens
Source: Human Protein Atlas

Genes (119):
- ADAM12 (ADAM metallopeptidase domain 12)
- ADAM23 (ADAM metallopeptidase domain 23)
- AMTN (amelotin)
- ANGPTL3 (angiopoietin like 3)
- ANOS1 (anosmin 1)
- APP (amyloid beta precursor protein)
- BOC
- CADM3
- CCN1 (cellular communication network factor 1)
- CCN2 (cellular communication network factor 2)
- CCN4 (cellular communication network factor 4)
- CCN5 (cellular communication network factor 5)
- CD164 (CD164 molecule)
- CD9 (CD9 molecule)
- CD99L2 (CD99 molecule like 2)
- CDH13 (cadherin 13)
- CDH18 (cadherin 18)
- CDHR4 (cadherin related family member 4)
- CEACAM8
- CERCAM
- CGREF1
- CNTN1 (contactin 1)
- CNTN2 (contactin 2)
- CNTN3 (contactin 3)
- CNTN4 (contactin 4)
- CNTN5 (contactin 5)
- CNTNAP3 (contactin associated protein family member 3)
- COL12A1 (collagen type XII alpha 1 chain)
- COL14A1 (collagen type XIV alpha 1 chain)
- COL16A1 (collagen type XVI alpha 1 chain)
- COL18A1 (collagen type XVIII alpha 1 chain)
- COL28A1 (collagen type XXVIII alpha 1 chain)
- COL4A3 (collagen type IV alpha 3 chain)
- COL4A6 (collagen type IV alpha 6 chain)
- COL6A1 (collagen type VI alpha 1 chain)
- COL6A2 (collagen type VI alpha 2 chain)
- COL6A3 (collagen type VI alpha 3 chain)
- COL6A6 (collagen type VI alpha 6 chain)
- COL7A1 (collagen type VII alpha 1 chain)
- COL8A1 (collagen type VIII alpha 1 chain)
- COL8A2 (collagen type VIII alpha 2 chain)
- COMP (cartilage oligomeric matrix protein)
- DPT (dermatopontin)
- DSCAM
- EMILIN1 (elastin microfibril interfacer 1)
- EMILIN2 (elastin microfibril interfacer 2)
- FAP (fibroblast activation protein alpha)
- FAT1 (FAT atypical cadherin 1)
- FBLN5 (fibulin 5)
- FBLN7 (fibulin 7)
- FREM3 (FRAS1 related extracellular matrix 3)
- HPSE (heparanase)
- IBSP (integrin binding sialoprotein)
- ICAM4
- IGFALS (insulin like growth factor binding protein acid labile subunit)
- IGFBP7 (insulin like growth factor binding protein 7)
- JAM3
- LAMA1 (laminin subunit alpha 1)
- LAMA2 (laminin subunit alpha 2)
- LAMA3 (laminin subunit alpha 3)
- LAMA4 (laminin subunit alpha 4)
- LAMA5 (laminin subunit alpha 5)
- LAMB1 (laminin subunit beta 1)
- LAMB2 (laminin subunit beta 2)
- LAMB3 (laminin subunit beta 3)
- LAMB4 (laminin subunit beta 4)
- LAMC1 (laminin subunit gamma 1)
- LAMC2 (laminin subunit gamma 2)
- LAMC3 (laminin subunit gamma 3)
- LGALS3BP (galectin 3 binding protein)
- MEGF10 (multiple EGF like domains 10)
- MFAP4 (microfibril associated protein 4)
- MFGE8 (milk fat globule EGF and factor V/VIII domain containing)
- MMP24 (matrix metallopeptidase 24)
- MSLN (mesothelin)
- MUC4
- NCAN (neurocan)
- NID1 (nidogen 1)
- NID2 (nidogen 2)
- NINJ1 (ninjurin 1)
- NLGN1 (neuroligin 1)
- NLGN3 (neuroligin 3)
- NLGN4Y (neuroligin 4 Y-linked)
- NRCAM
- NRXN1 (neurexin 1)
- NTM (neurotrimin)
- OLFM4 (olfactomedin 4)
- OMD (osteomodulin)
- OMG (oligodendrocyte myelin glycoprotein)
- OPCML
- PCDH12 (protocadherin 12)
- PCDH15 (protocadherin related 15)
- PCDHA1 (protocadherin alpha 1)
- PCDHA10 (protocadherin alpha 10)
- PCDHA6 (protocadherin alpha 6)
- PCDHGA11 (protocadherin gamma subfamily A, 11)
- PDZD2 (PDZ domain containing 2)
- POSTN (periostin)
- RNASE10 (ribonuclease A family member 10 (inactive))
- RS1 (retinoschisin 1)
- S100B (S100 calcium binding protein B)
- SIGLEC1 (sialic acid binding Ig like lectin 1)
- SIGLEC6 (sialic acid binding Ig like lectin 6)
- SIGLEC7 (sialic acid binding Ig like lectin 7)
- SPON1 (spondin 1)
- SRPX (sushi repeat containing protein X-linked)
- SRPX2 (sushi repeat containing protein X-linked 2)
- SVEP1 (sushi, von Willebrand factor type A, EGF and pentraxin domain containing 1)
- TGFBI (transforming growth factor beta induced)
- THBS1 (thrombospondin 1)
- THBS2 (thrombospondin 2)
- THBS3 (thrombospondin 3)
- TINAG (tubulointerstitial nephritis antigen)
- TNC (tenascin C)
- TNFAIP6 (TNF alpha induced protein 6)
- TNR (tenascin R)
- TNXB (tenascin XB)
- VCAM1
- VTN (vitronectin)

Gene class: Cell adhesion
